negative regulation of RNA-dependent RNA polymerase activity (GO:1900260)
Homo sapiens, miEAA, GO Annotations indirect mature

microRNAs (43):
hsa-let-7a-3p, hsa-let-7b-3p, hsa-let-7b-5p, hsa-let-7f-1-3p, hsa-miR-106a-5p, hsa-miR-106b-5p, hsa-miR-17-5p, hsa-miR-183-5p, hsa-miR-19a-3p, hsa-miR-19b-3p, hsa-miR-208a-3p, hsa-miR-208b-3p, hsa-miR-20a-5p, hsa-miR-20b-5p, hsa-miR-21-5p, hsa-miR-218-5p, hsa-miR-300, hsa-miR-302c-5p, hsa-miR-3143, hsa-miR-331-3p, hsa-miR-3609, hsa-miR-3617-5p, hsa-miR-381-3p, hsa-miR-4450, hsa-miR-4666a-3p,
hsa-miR-4667-5p, hsa-miR-4700-5p, hsa-miR-4796-3p, hsa-miR-499a-5p, hsa-miR-519d-3p, hsa-miR-526b-3p, hsa-miR-543, hsa-miR-548ah-5p, hsa-miR-5583-3p, hsa-miR-590-3p, hsa-miR-641, hsa-miR-6771-3p, hsa-miR-6857-5p, hsa-miR-744-5p, hsa-miR-7849-3p, hsa-miR-8089, hsa-miR-93-5p, hsa-miR-98-3p
